Organism: Caenorhabditis elegans
Source: Gene Ontology annotations
Aspect: biological process
Evidence codes: IMP mutant phenotype

Genes annotated directly (1):
- gld-1 (Female germline-specific tumor suppressor gld-1): involved in, IMP PMID:15105376

GO term: negative regulation of nuclear-transcribed mRNA catabolic process, nonsense-mediated decay
Any process that stops, prevents or reduces the frequency, rate or extent of nuclear-transcribed mRNA catabolic process, nonsense-mediated decay.
Identifier: GO:2000623
Synonyms: negative regulation of mRNA breakdown, nonsense-mediated decay; negative regulation of mRNA catabolic process, nonsense-mediated; negative regulation of mRNA catabolism, nonsense-mediated; negative regulation of mRNA degradation, nonsense-mediated decay; negative regulation of nonsense-mediated mRNA decay; negative regulation of nuclear mRNA catabolic process, nonsense-mediated decay
Parent terms: is a negative regulation of mRNA catabolic process; is a regulation of nuclear-transcribed mRNA catabolic process, nonsense-mediated decay
Regulates: negatively regulates nuclear-transcribed mRNA catabolic process, nonsense-mediated decay
